increased spatial extent of centromeric heterochromatin assembly
Schizosaccharomyces pombe, PomBase single-locus phenotype annotations

A cellular process phenotype observed in the vegetative growth phase of the life cycle in which heterochromatin is assembled over a larger portion of the centromeric region of the chromosome than normal.

Identifier: FYPO:0004948
Synonyms: increased spatial extent of centromeric heterochromatin assembly during vegetative growth; increased spatial extent of centromeric heterochromatin formation
Parent terms: is a increased spatial extent of heterochromatin assembly
Child terms with annotated genes: heterochromatin assembly beyond boundary element IRC1R (4); heterochromatin assembly beyond boundary element IRC3L (1); heterochromatin assembly beyond boundary element IRC1L (6)

Genes whose perturbation gives this phenotype (3):
- ccp1 (CENP-A histone disassembly chaperone Ccp1): ccp1delta (deletion, Chromatin immunoprecipitation experiment) PMID:29899117
- epe1 (Jmjc domain-containing protein Epe1): epe1-1 (unknown, Not assayed or wild type, reporter gene assay) PMID:12773576; epe1delta (deletion, cell growth assay) PMID:17948055; epe1-H297A (amino_acid_mutation, Not assayed or wild type, cell growth assay) PMID:17948055; 1 more
- lsd1 (histone demethylase SWIRM1): lsd1delta (deletion, Chromatin immunoprecipitation experiment) PMID:17434129

Further genes annotated to more specific terms (7):
- cdc73 (Cdc73 family RNA polymerase II accessory factor)
- swi6 (heterochromatin (HP1) family chromodomain protein Swi6)
- leo1 (RNA polymerase II-associated Paf1 complex protein Leo1)
- rpt4 (proteasome regulatory subunit Rpt4)
- clr4 (histone lysine H3-K9 methyltransferase (Suv39) Clr4)
- tpr1 (RNA polymerase II-associated Paf1 complex subunit Tpr1)
- bdf2 (bromodomain-containing protein)
